Organism: Homo sapiens
Source: Harmonizome dataset HMDB Metabolites of Enzymes
Set type: metabolite
Association: protein-metabolite associations by manual literature curation
Measurement: association by literature curation

Genes (9):
ABCB11, SLCO1B3, SLCO1B1, ABCC3, SLCO1A2, FABP6, SLCO4A1, SLC10A2, SLC10A1

Set: 3-Oxo-4,6-choladienoic acid
Link: http://www.hmdb.ca/metabolites/HMDB00476
